Gene list: NO signalling/Golgi transport ligand-binding domain
Species: Homo sapiens
Database: Harmonizome dataset InterPro Predicted Protein Domain Annotations
Link: https://www.ebi.ac.uk/interpro/entry/IPR024096
Set type: protein domain
Association: protein-protein domain associations by sequence similarity to domain signatures
Measurement: association by computational motif search

Genes (8):
- GUCY1B1 (guanylate cyclase 1 soluble subunit beta 1)
- TRAPPC3L (trafficking protein particle complex subunit 3L)
- TRAPPC5 (trafficking protein particle complex subunit 5)
- GUCY1A2 (guanylate cyclase 1 soluble subunit alpha 2)
- TRAPPC3 (trafficking protein particle complex subunit 3)
- TRAPPC6A (trafficking protein particle complex subunit 6A)
- TRAPPC6B (trafficking protein particle complex subunit 6B)
- GUCY1A1 (guanylate cyclase 1 soluble subunit alpha 1)
